GO term: negative regulation of sodium ion transport
Species: Rattus norvegicus
Database: Gene Ontology annotations
Description: Any process that decreases the frequency, rate or extent of the directed movement of sodium ions (Na+) into, out of or within a cell, or between cells, by means of some agent such as a transporter or pore.
Identifier: GO:0010766
Parent terms: is a regulation of sodium ion transport; is a negative regulation of monoatomic ion transport
Regulates: negatively regulates sodium ion transport
Child terms with annotated genes: negative regulation of sodium ion transmembrane transport (13)
Aspect: biological process
Evidence codes: IBA biological aspect of ancestor; IDA direct assay; IEA electronic annotation; ISO sequence orthology

Genes annotated directly (8):
- Wnk3 (WNK lysine deficient protein kinase 3): involved in, IBA; IEA
- Nherf1 (NHERF family PDZ scaffold protein 1): acts upstream of or within, ISO
- Wnk2 (WNK lysine deficient protein kinase 2): involved in, IEA
- Nedd4l (NEDD4 like E3 ubiquitin protein ligase): acts upstream of or within, ISO | involved in, IEA
- Nedd4 (NEDD4 E3 ubiquitin protein ligase): acts upstream of or within, ISO | involved in, ISO
- Wnk1 (WNK lysine deficient protein kinase 1): involved in, IBA; IEA
- Wnk4 (WNK lysine deficient protein kinase 4): involved in, IDA PMID:16204408; IBA; IEA
- Serpine2 (serpin family E member 2): acts upstream of or within, ISO

Further genes annotated to more specific terms (12):
Agrn, Camk2d, Commd1, Drd3, Fgf12, Mir192, Mir24-1, Mir24-2, Mir448, Osr1, Pcsk9, Stk39
